Transcription factor: HIVEP2 (HIVEP zinc finger 2)
Species: Homo sapiens
Database: ChEA3 tissue library, retina
Content: genes co-expressed with the factor in samples of this tissue

Co-expressed genes (300):
MFSD6, SPTBN1, SERINC3, CLIP1, SLMAP, NCOA7, RAB22A, ELK4, NDEL1, NBL1, MBD2, ZNFX1, MAP4, EXOC6B, PPFIA1, AHNAK2, RP11-61L23.2, CHMP3, UTRN, KPNA6, IL13RA1, RP11-507K12.1, PURA, CHP1, MT1X,
GLS, SLC9A7, TAPBP, CDC73, YBX3, TPRG1L, PHF20, PDP1, PARP14, NIPAL3, SLC4A11, EFCAB14, DUSP3, STAT3, IL6ST, KIF16B, LUZP1, ME1, RGPD8, ARHGAP31, EEA1, BBX, MIDEAS, ITSN2, C1orf115,
FYCO1, CAV2, RELL1, NF2, ARL8B, SIPA1L1, RETREG1, OPTN, AHNAK, PCDH1, ARHGEF12, OSM, GRIN2A, ERC1, SVIL, HS3ST6, NCKAP1, BCL3, JAK1, MAP3K5, ESYT2, STAT1, KLF9, STXBP5, KIAA1671,
HERC6, PDGFB, BCAP29, TUBA4A, TMEM127, SLC39A14, INPP1, PATJ, SIRPA, AL109923.1, NAMPT, MYO6, RELL2, PTPN11, TNFAIP3, GAREM1, CNTNAP1, TMPPE, DNAJC16, LNPEP, PYGL, FNIP1, RIPK1, NFIC, ZBTB38,
JAG1, A4GALT, NRIP3, S100A10, CSNK1A1, PERM1, AC090094.1, UEVLD, OGFRL1, DSC3, RNF126, SIPA1L3, SQOR, PID1, PRKCA, SNPH, RUBCN, NCEH1, ERBIN, NTAN1, NKX3-1, DIAPH1, PELI3, CEACAM4, TMEM54,
NFKB1, MBNL2, ATXN2, HIVEP3, AKAP12, ATP11A, CD9, CCDC69, SLC35F2, DMTN, WASL, FAM3C2P, UPF1, CRK, DBNDD1, LMBR1, PAFAH1B2, TNFAIP1, ASPHD2, LONRF3, SH2D4A, PIK3CB, COQ10B, MALL, PSD3,
ZBTB21, ABCA8, ADRB2, PPP2R2C, RP11-449H3.3, KRT27, ZNF805, AFAP1L2, GOLGA3, RNF6, RNF19B, TSC22D2, IFNAR1, AC097374.2, IFIH1, MBNL1, TNRC6B, NEBL, SAMD8, APOL1, EMB, VSIG2, UBASH3B, ECE1, NDNF,
ARAP2, APLP2, GALNT4, SPTB, HIVEP1, LRRK2, ELFN2, MT1M, ETV6, IDH3A, NBEAL1, FNDC3B, BICDL2, VPS13D, IL18R1, TYMP, DCAF6, CEP104, RALB, SLAIN2, VCPIP1, GBP2, LDHA, SUSD6, ACOT7,
ADCY3, BCL2L2, RPL4P6, FTH1, HSD11B1, CAST, SAMD12, OSBPL2, CLTCL1, SDC4, IL22RA1, TCP11L1, NCOA3, CYTH4, AGAP2, RNF144B, RAPH1, HABP4, PTPRJ, ERAP1, CYLD, KCTD9, PRKAA1, EGLN3, TGFA,
TMTC3, ZBTB7A, TESK2, ATP1A1, EPS15, CLTC, KCNJ2, TSPYL2, ST6GALNAC6, APOL2, ACSL4, TANK, PTPRM, AMPD3, SNTB2, TCF20, TMEM248, EDN3, HCN2, A2M, ZHX3, HLA-E, RP11-315D13.1, GOLGA4, APLF,
DOCK10, TRIP12, TOB1, SDHA, IL15RA, OVOL2, TMIE, VSIR, SDR16C5, REPS2, ARHGAP35, KTN1, EDNRB, RP11-561O4.1, UBAP1, IL4R, ZBED2, NR3C1, NXPH3, BCL6, APPL1, CAMP, HK1, TLR1, FAM78A,
TMT1A, YWHAB, RNF39, RASD2, IDS, NFAT5, PDZD8, TMEM87B, ZFYVE28, PPL, KDSR, KIAA0513, LSM12P1, SPRED2, ZNF808, SPARCL1, EHD4, ATL3, RASSF5, HUWE1, DEFB1, GPIHBP1, IFIT3, PFKP, GDAP2
